Set: BIOCARTA_DREAM_PATHWAY
Species: Mus musculus
Database: MSigDB 2026.2.Mm, BioCarta pathways
Description: Repression of Pain Sensation by the Transcriptional Regulator DREAM. The molecular events that lead to the perception of pain are a key research field in medicine and drug discovery. The opioid receptors modulate pain signaling in response to endogenous peptide ligands and opiate drugs such as morphine. The kappa opioid receptor plays a key role in the profound analgesia of opiates and is activated by the endogenous peptide ligand dynorphin, encoded by the prodynorphin gene. Production of prodynorphin is transcriptionally regulated by a downstream regulatory element (DRE) in the prodynorphin gene. A transcription factor called DREAM (DRE antagonistic modulator) binds to the DRE and represses prodynorphin transcription when bound. DREAM binds calcium with 4 EF-hand motifs and the binding of DREAM to DNA is repressed in the presence of calcium. Many transcription factors are regulated by calcium indirectly through calcium sensitive kinases and phosphatases, but DREAM is unique to date in being a transcription factor that directly binds calcium and is regulated by calcium binding. DREAM may also regulate other genes such as c-fos. DREAM is expressed in spinal cord neurons in regions involved in pain signaling. The regulation of prodynorphin expression by DREAM also leads to the hypothesis that DREAM is involved in pain signaling. Transgenic mice lacking the DREAM gene were unusually pain insensitive and had elevated spinal levels of dynorphin and tonic activation of the kappa opioid receptor, supporting this hypothesis. Other functions of DREAM may exist such as regulation of presenilins and potassium channel activity in the heart. DREAM is also known as calsenilin and KChIP3 through its association with these other proteins. These processes were not affected in mice lacking the DREAM gene however.

Members (12):
Crem, Kcnip3, Creb1, Prkar1b, Jun, Oprk1, Prkar2b, Prkar2a, Mapk3, Prkacb, Fos, Prkar1a
